Organism: Drosophila melanogaster
Source: Alliance of Genome Resources disease annotations
Evidence codes: IEA electronic annotation

Associated genes (1):
- Pms2 (Pms2): implicated via orthology, IEA based on PMS2 (Hsa)

Disease: hereditary nonpolyposis colorectal cancer type 4
A Lynch syndrome that has material basis in heterozygous mutation in the PMS2 gene on chromosome 7p22.
Identifier: DOID:0070275
Synonyms: HNPCC4; LYNCH4; Lynch syndrome 4
Parent terms: is a Lynch syndrome
